Organism: Homo sapiens
Source: Harmonizome dataset CCLE Cell Line Gene CNV Profiles
Set type: cell line
Association: gene-cell line associations by copy number variation of gene across cell lines
Measurement: copy number variation by microarray

High copy number (660):
ZNF268, ZNF84, ARFGEF1, ZNF10, ZNF321P, SPACA3, TMEM98, ZNF816-ZNF321P, ZNF140, SPPL3, MIR3612, POP5, TRIAP1, SRSF9, GATC, CABP1, DYNLL1, NRAV, COQ5, RNF10, ZNF467, KRABD3, SSPOP, ZNF786, PDIA4,
ZNF425, ZNF398, ZNF746, ZNF777, ZNF767P, EZH2, SH3GL1P2, SUZ12P1, MIR4440, HDAC4, ATP6V0E2, ATP6V0E2-AS1, ZNF862, MEIOC, CCDC43, KIAA1217, LRRC37BP1, TBC1D29P, LINC00944, ZNF26, LOC440117, GOLGA3, LOC100128554, LINC00943, CHFR,
LINC00689, ZNF783, ZNF212, ZNF282, LOC155060, MYO18B, MIR423, MIR3184, NSRP1, SLC6A4, BLMH, EFCAB5, TAS2R43, ACADS, CPNE8, SORD, PRH1-PRR4, YARS2, PKP2, TMIGD1, GOSR1, CPD, ZNF605, LINC00939, AEBP2,
TMEM132B, TMEM132C, UNC119B, MIR4700, MLEC, CDKN1B, PDZRN3, HEATR9, ETFBKMT, AMN1, DENND5B-AS1, FLJ13224, SINHCAF, DENND5B, DNM1L, FGD4, GPR19, SCARB1, UBC, MIR5188, LINC02393, MEOX1, SYT10, LRRC42, IPO8,
PLEKHA5, LOC100506393, PDE3A, SLCO1C1, DHX37, TADA2A, ALG10, ETV4, TMTC1, MIR613, OVCH1, AACS, ASIC2, APOLD1, PTHLH, NOTCH1, LINC00941, H3-5, CLIP1, ZCCHC8, CLIP1-AS1, KLHL42, EMP1, DDX47, MIR614,
LOC100506314, GPRC5D, FAM234B, HTR7P1, GSG1, CFAP97D1, DUSP3, SOST, FAR2, ERGIC2, LINC01252, CREBL2, LINC00507, NBR2, CAPRIN2, KRT85, PTGES3L, IFI35, PSME3, AARSD1, RND2, VAT1, PTGES3L-AARSD1, RPL27, RUNDC1,
G6PC1, AOC2, BECN1, AOC3, AOC4P, LINC00671, DDX11, TSPAN11, DDX11-AS1, BICD1, PRB3, RESF1, MANSC4, REP15, MRPS35, LINC01559, RPL13AP20, RFLNA, HEBP1, DUSP16, NCOR2, CCDC91, CDK5R1, BMAL2, TMEM106A,
CCDC200, GPRC5A, TNFRSF1A, PLEKHG6, CD9, SCNN1A, LTBR, DHX8, ZNF705A, POU5F1P3, CLEC4A, GAPDH, IFFO1, MRPL51, SCARNA10, NCAPD2, VAMP1, LRRC23, MIR920, SMCO2, GRIN2B, C22orf42, NBR1, PRB4, BRI3BP,
RHEB, C12orf71, MED21, TM7SF3, FGFR1OP2, INTS13, STK38L, LAG3, PTMS, LINC00987, PZP2P, CD4, PZP, LRP6, BCL2L14, GNB3, P3H3, GPR162, SPSB2, TPI1, USP5, CDCA3, NTF3, LOC642846, PPFIBP1,
ZNF664-RFLNA, MANSC1, LOH12CR2, LINC00937, C3AR1, FOXJ2, NECAP1, NANOG, NANOGNB, ING4, CLEC4C, PIANP, ACRBP, SCARNA11, CHD4, LPAR5, NOP2, LOC100507424, RHNO1, FOXM1, DSTNP2, LINC00910, ETV6, LOC574538, SLC6A12,
MAGOHB, TAS2R50, PRR4, TAS2R20, PRH1, KLRA1P, TAS2R9, TAS2R10, TAS2R13, TAS2R14, PRH2, TAS2R31, TAS2R19, CLEC6A, M6PR, PHC1, RIMKLB, KLRG1, A2M, A2M-AS1, LINC00612, COPS7A, ATN1, C12orf57, NRIP2,
ITFG2, LOC283440, FKBP4, NDUFA9, DYRK4, CD27, TAPBPL, CD27-AS1, AKAP3, RPL13P5, MIR141, MIR200C, PTPN6, ENO2, SCARNA12, PHB2, C1R, EMG1, C1RL, RBP5, C1RL-AS1, C1S, LPCAT3, CACNA1C-AS1, CD163,
APOBEC1, GDF3, DPPA3, CD163L1, KCNA1, KCNA5, KLRC1, EPHA6, ACSM4, CACNA1C-IT3, ZNF384, LINC00477, B4GALNT3, SOX5, CLEC1B, CD69, LOC374443, KLRF1, KLRB1, CLEC12B, KLRF2, CLEC12A, CLEC2A, CLEC2B, CLECL1,
CLEC2D, ITPR2, USP47, PRMT8, CRACR2A, MLF2, TAS2R8, TAS2R7, FERRY3, RAD51AP1, FGF6, CLEC4E, CLEC4D, AICDA, MFAP5, A2ML1, KCNA6, GALNT8, OLR1, GABARAPL1, CLSTN3, PEX5, TSPAN9, CACNA1C-AS4, ATF7IP,
DCP1B, LINC00940, MIR3649, TULP3, CLEC7A, CLEC9A, CLEC1A, LINC00942, FBXL14, WNT5B, YBX3, PXN-AS1, PXN, BHLHE41, SSPN, ANO2, KLRD1, NINJ2, MGST1, FGF23, TMEM52B, KLRC4, FAM185A, H4C16, H2AJ,
WBP11, GUCY2C, PLBD1, LRTM2, PXDC1, ADIPOR2, CCDC77, COX6A1, VWF, SIRT4, PLA2G1B, MSI1, KDM5A, TAS2R30, BAIAP2L2, STRAP, LMO3, RASSF8-AS1, RASSF8, TIGAR, FAM181B, ART4, SMCO3, C12orf60, BORCS5,
RAD52, TAS2R42, PARP11, EPS8, SKP1P2, RERG, FAM66C, ERP27, ARHGDIB, PDE6H, MGP, DERA, PRB2, CACNA2D4, LINC02909, PTPRO, MIR4302, RERGL, LMNTD1, WNK1, BCAT1, IRAG2, MIR3974, ERC1, UQCRBP1,
NRP2, KLRK1, KLRC4-KLRK1, ESCO1, ETFRF1, DNAI7, KRAS, BRCA1, STYK1, MYO1D, GREB1L, ACTR3BP5, SNRPD1, LINC00999, PRB1, IQSEC3, RAPGEFL1, MSL1, NR1D1, PLA2G6, RPP38, RPP38-DT, PPIAP30, CASC3, ACBD7,
OLAH, MINDY3, MCM10, ADAM3A, PHYH, UCMA, FAM171A1, NMT2, KLRC3, ITGA8, TEAD4, CAPZA3, PLCZ1, CUBN, MIR1265, PTF1A, MSRB2, OPTN, SLC2A3, CDNF, SUV39H2, HSPA14, SLCO1B3, ARL5B, NSUN6,
PRPF18, BEND7, ECHDC3, GJD4, RSU1, USP6NL, SLC2A14, EBLN1, LOC100130992, LINC00838, LYZL2, MAP3K8, RFPL4A, NRP1, ST8SIA6-AS1, TRDMT1, ITGB1, LOC100499489, SPAG6, LINC00710, SFTA1P, SEPHS1, SEPTIN7P9, ARMC3, CELF2-AS2,
DNAJC1, ZEB1-AS1, LOC283070, MIR4480, MTRNR2L7, CAMK1D, PRKAG2-AS1, DCLRE1C, ZNF33A, UPF2, APBB1IP, FAM238B, FAM238A, PDSS1, MIR4675, FAM107B, GAD2, PRKAG2, HACD1, RAB18, SLC39A12-AS1, SLC39A12, KIF5B, THRA, FZD8,
MIR4683, MIR1915, MIR1915HG, SKIDA1, COMMD3, MIR4273, MTPAP, LINC00960, FRG2C, JCAD, ZNF33BP1, VIM, HSD17B7P2, CACNA1C, OTUD1, NUDT5, YME1L1, MASTL, LRRC37A6P, ACBD5, MYO3A, ZNF248, CELF2, PROSER2, PROSER2-AS1,
ZNF25, FRMD4A, GOLT1B, CCDC3, SPX, RECQL, PTCHD3, ZNF37A, GALNTL5, PTCHD3P1, NEBL-AS1, MIR604, MED24, CACNB2, BMI1, COMMD3-BMI1, MIR1324, SLCO1B7, PIK3C2G, ARHGAP12, MIR938, ABI1, LYZL1, ST8SIA6, MIR603,
C10orf67, CDC123, GBE1, GPR158-AS1, PYROXD1, NEBL, ANKRD26, SLC6A13, ZNF438, TUBB8, PLXDC2, USP14, THOC1, LOC100129055, ARHGAP21, LINC00700, NBDY, CREM, MLLT10, LDHB, SFMBT2, PRTFDC1, GYS2, MEIG1, ENKUR,
THNSL1, MKX, LINC00200, C1QL3, SLCO1B1, IAPP, AA06, ZEB1, ITIH5, ROCK1P1, ITIH2, KIN, EPC1, ATP5F1C, TAF3, GATA3-AS1, GATA3, PRKCQ-AS1, ODAD2, COLEC12, CUL2, PRKCQ, KLF6, DIP2C-AS1, MIR5699,
WDR37, IDI1, IDI2-AS1, GTPBP4, IDI2, SLCO1A2, PTER, TAS2R46, MPP7, PIP4K2A, STAM, SLC35G3, KCNJ8, CCL2, CCL7, CCL11, ADARB2-AS1, BAMBI, LINC00837, LARP4B, ADARB2, PITRM1-AS1, ANKRD16, IL15RA, FBH1,
PITRM1, NLE1, RAD51D, WAC-AS1, FNDC8, MIR3155B, MIR3155A, LOC399715, RBM17, IL2RA

Low copy number (616):
RGS16, RBM24, MYLIP, WIPF1, LOC284648, GMPR, RGSL1, RNASEL, NUP153, FAM8A1, MIR4639, RNASEH2B, GAK, JARID2, LOC100132831, RCBTB2, USP9X, NYX, CXorf38, MED14, ARK2C, FAM47C, GPR34, ATP6AP2, MPC1L,
DDX3X, DTNBP1, LOC100294145, KCNJ5, BPIFA3, MIR1296, MLLT3, PCDHB11, PCDHB12, PCDHB13, FAM47B, CFAP47, XK, DYNLT3, CYBB, H2AP, GPR82, MAGEB16, EDIL3, GALNT7, FCGR1CP, SCP2, GSK3B, SORCS2, RPGR,
MID1IP1, CAP2, OTC, PRRG1, ATXN1, DDX12P, USP17L24, USP17L27, USP17L12, USP17L26, USP17L5, USP17L28, USP17L11, USP17L13, USP17L19, USP17L15, USP17L17, USP17L25, USP17L29, USP17L20, USP17L22, USP17L21, USP17L10, USP17L18, USP17L6P,
USP17L30, USP17L9P, DUSP22, CTDSPL, LPAR6, MIR548I2, PEBP4, PCDH15, TMEM47, ADAMTSL1, LOC650293, HMX1, C1QTNF7, DRD5, CPEB2, MIR3138, LOC645166, KIT, GLIDR, MIR548F5, TSPAN7, HTRA3, TRMT44, CYP2F1, GPR137B,
HIVEP2, LAP3, MED28, CLRN2, ZBED11, CC2D2A, CD38, CPEB2-DT, WDR1, DCAF16, TAPT1-AS1, TAPT1, FGFBP2, FGFBP1, LINC01085, SYNPO2, PSD2, LINC01097, NKX3-2, LINC01096, MIR5091, FAM47A, LINC01281, CASK, LANCL3,
ACOX3, CMC1, PDK1, SCART1, NCAPG, MIR572, HS3ST1, BST1, BOD1L1, QDPR, FBXL5, FAM184B, SH3GL2, LINC01305, CIRSR, SCRN3, SP9, GPR78, DLX2, RAPGEF4-AS1, KCNH1, AFAP1-AS1, H2BC18, CNTNAP3, ZNF518B,
METTL8, DCAF17, SLC25A12, DYNC1I2, GORASP2, GAD1, MDGA2, GRIP1, CDCA7, MAP3K20-AS1, CPZ, CHRNA1, HSP90AB2P, ABCA13, LINGO2, JMJD1C, SP5, LINC01124, AFAP1, RAB28, CFAP210, PHOSPHO2, PPIG, KLHL23, METTL5,
SSB, UBR3, TMPRSS11E, MAP3K20, OLA1, GPR155, DLX1, ATF2, MIR933, ATP5MC3, CHN1, CERS6-AS1, SPC25, DHRS9, BBS5, KLHL41, FASTKD1, PHOSPHO2-KLHL23, SP3, BCOR, HFM1, SH3TC1, METAP1D, SCN7A, ITGA6,
B3GALT1, G6PC2, HAT1, TTC21B, TTC21B-AS1, LOC100506124, CLNK, CYBRD1, LCORL, EPHA3, DEFB131A, LOC100134317, LOC388692, OR6C65, OR6C75, OR6C2, OR6C76, OR2AP1, OR6C70, OR6C68, OR6C4, OTOA, BICDL1, TLK1, MIR4774,
NOSTRIN, RPLP0, RAB35, OR9K2, BBS9, FRG2B, GALNT3, RAPGEF4, LINC00665, PRKAB1, MIR1178, OR6C3, LDB2, PROM1, RPL6, MIR4498, OR6C6, OR6C74, OR10A7, MLXIP, RFC5, PEBP1, OAS1, CFAP73, SLC8B1,
DDX54, DRC10, RITA1, TPCN1, DEFA10P, LHX5, NTNG1, SDSL, SDS, HRK, MIR4472-2, RB1, ERP29, NAA25, TMEM116, TRAFD1, ST6GALNAC5, HHAT, TTTY22, DIABLO, B3GNT4, VPS33A, WSB2, PHETA1, SNORA70F,
VSIG10, DTX1, OAS3, RPH3A, OAS2, PLBD2, SUDS3, SNORA49, RASAL1, IL31, HSPB8, PSMD9, MAP1LC3B2, LINC00173, ADAM1A, USP30-AS1, OCLN, MYCNOS, MYCN, ATP6V0A2, CYRIA, BCL7A, NEUROD4, SNRNP35, MIR3908,
RILPL1, DDX55, TMED2, RILPL2, KMT5A, HECTD4, PRR5-ARHGAP8, SLC38A11, ALKBH2, SCN3A, SCN2A, SH2B3, GRB14, CUX2, TESPA1, FBXO21, LRRC43, TMEM233, OR10P1, OR6C1, HPD, SPRING1, TBX3, MAPKAPK5-AS1, ALDH2,
USP30, GCN1, OGFOD2, ARL6IP4, MIR4304, MTRFR, CDK2AP1, EIF2B1, STK39, ABLIM2, COBLL1, FOXN4, SCN1A, UNG, PTPN11, KCTD10, VHRT, MYL2, CCDC60, NOS1, MIR620, EP400, MMP17, SFSWAP, PUS1,
LINC00934, RNFT2, MAPKAPK5, TBX5-AS1, TBX5, DAO, SVOP, LINC01194, PITPNM2, LOC100507091, MPHOSPH9, LRP2, MMAB, UBE3B, GIT2, PPP1CC, ULK1, HVCN1, TCTN1, FBXW8, FIGN, ACAD10, FICD, SART3, ISCU,
CORO1C, TMEM119, SELPLG, CCDC92, ANAPC7, ARPC3, RAD9B, XIRP2, ATP2A2, VPS29, GPN3, FAM216A, CFAP251, IFT81, C12orf76, ANKRD13A, PAH, LINC00485, SRPX, CTNNA3, DDX1, SBNO1, GTF2H3, SFMBT1, ASCL1,
MVK, TMEM263, APPL2, NOPCHAP1, CRY1, CCDC63, MIR4497, RIC8B, FAM222A, FAM222A-AS1, TCHP, HIP1R, C12orf75, HCAR1, HCAR3, DENR, CCDC62, MIR3125, GNPTAB, PPTC7, LOC100506474, BRAP, AVPR1A, SSH1, ZNF664,
ABCB9, DNAH10, DRAM1, SYCP3, XPOT, TBK1, MIR548C, MIR548Z, HCFC2, LILRA3, DYRK2, MTERF2, TCP11L2, LOC100505978, ABCB11, TRPV4, CCT2, MIR3913-1, MIR3913-2, LRRC10, GLTP, MIR4262, NTSR2, MED13L, SCN9A,
VPS37B, HCAR2, RXYLT1, GRID1, LOC400940, ZNF669, LINC02897, SOX11, CPNE4, RSRC2, LLPH, LINC00570, CAND1, LYZ, MIR1279, YEATS4, KICS2, RPSAP52, HELB, SPIC, WASHC3, IGF1, STMND1, C12orf42, GNS,
MIR3652, UQCC6, TDG, HSP90B1, NFYB, GLT8D2, NT5DC3, CYS1, KLF11, WASHC4, CKAP4, MIR3922, TRIB2, MIRLET7I, LINC01465, MON2, LOC100506274, SILC1, ZNF124, ZNF670, SNORA80B, ODC1, KCNF1, PDIA6, KNTC1,
E2F6, TMBIM4, CPSF6, TBC1D30, C12orf56, CSMD3, UTP20, ARL1, SLC17A8, PMCH, NUP37, MYBPC1, PTPRB, PRDM4, ASCL4, PWP1, WSCD2, LOC728739, RRM2, MIR4261, GRHL1, SLC41A2, NUAK1, ALDH1L2, RFX4,
LOC100287944, PSG3, LPIN1, KCNMB4, CPSF3, IAH1, ITGB1BP1, LOC100507250, SLC35E3, RAP1B, SNORA70G, BEST3, CIT, MIR4429, ZNF670-ZNF695, LINC00487, SLC66A3, MSRB3, ATP6V1C2, LINC02389, IRAK3, LRATD1, CNOT2, CMKLR1, LINC01249,
GAS2L3, CHPT1, PSG8, RASSF3, GRASLND, ZBED2, ID2, KIDINS220, SRRM4, NECTIN3-AS1, ADAM17, CPM, MDM2, NUP107, TAGLN3, MIR567, C3orf52, GCSAM, SLC9C1, TMPRSS7, DEPDC4, SCYL2, CIMIP5, LEMD3, WIF1,
HMGA2, DPY19L2, RNASEH1, ADI1, RNASEH1-DT, PARPBP, LINC01304, FOXN3, ZFC3H1, THAP2, IFNG, IL26, LINC01205, LINC00488, C3orf85, DPPA4, DPPA2, EIF5AL1, NECTIN3, SAXO6, IL22, GREB1, PLCXD2, ABHD10, FLJ33534,
BLTP3B, ROCK2, TESC, RPS7, RSAD2, CMPK2, DSCAM-AS1, PTPRR, USP15, CD96, FAABTP, TBC1D15, MRS2P2, MYO1H, TSPAN8, MBOAT2

Set: SH10TC
cell line derived from stomach (Cancer Cell Line Encyclopedia)
